Gene list: prometaphase
Species: Homo sapiens
Database: Harmonizome dataset GeneRIF Biological Term Annotations
Set type: biological term
Association: gene-biological term associations from literature-supported statements describing functions of genes
Measurement: association by literature curation

Genes (34):
AURKB BAG6 BTRC BUB1B CCNA2 CCNB1 CDC20 CDC6 CDCA4 CDK1 CENPE CENPI CKS1B DLGAP5 ERCC6L FYN H1-5 HEPACAM2 JUNB KNL1 MAD2L1 MTBP PIK3CA PLK1 RAD21
SGTA SRC STAG2 TNKS TOP2A UBD ZW10 ZWILCH ZWINT
